ORMDL1
Homo sapiens, miEAA, NPInter precursor

microRNAs (3):
- hsa-mir-206
- hsa-mir-216b
- hsa-mir-99a
